Disease: speech disorder
Species: Homo sapiens
Database: Alliance of Genome Resources disease annotations
Description: A communication disorder that involves difficulty with the act of speech production.
Identifier: DOID:92
Synonyms: aprosodia; Aprosodic Speech; cluttering; dysglossia; dyslalia; rhinolalia
Parent terms: is a communication disorder
Child terms with annotated genes: AGAT deficiency (1); neurodevelopmental disorder with microcephaly, absent speech, and hypotonia (1); neurodevelopmental disorder with hypotonia, stereotypic hand movements, and impaired language (1); neurodevelopmental disorder with speech impairment and dysmorphic facies (2); Popov-Chang syndrome (1); neurodevelopmental disorder with growth impairment, quadriparesis, and poor or absent speech (1); progressive ataxia absent speech neurodevelopmental disorder with poor growth and dysmorphic facies (1); Vissers-Bodmer syndrome (1); speech-language disorder-1 (1); articulation disorder (5); mutism (1)
Evidence codes: IAGP association of genotype and phenotype

Associated genes: implicated, IAGP (6):
- GNAI1 (G protein subunit alpha i1)
- ZNF142 (zinc finger protein 142)
- NTNG2 (netrin G2)
- THUMPD1 (THUMP domain 1 NAT10 acetyltransferase adaptor)
- MADD (MAP kinase activating death domain)
- TNRC6B (trinucleotide repeat containing adaptor 6B)

Further genes annotated to more specific terms (14):
AP4E1, CNOT1, CNTNAP2, F5, FLVCR1, FOXP2, GATM, INPP4A, MEF2C, POLG, SEL1L, SETD1A, SETD1B, YWHAZ
